Organism: Homo sapiens
Source: Enrichr library Rare Diseases AutoRIF Gene Lists
Set type: genes associated with a disease
Resource: https://amp.pharm.mssm.edu/geneshot/

Genes (46):
APC, AXIN2, BCOR, BRAF, C2, CAMK2A, COL2A1, COL3A1, EFTUD2, ENOPH1, EPCAM, ESCO2, FGFR1, FLVCR2, FOXE1, FRS2, GLI3, HNRNPD, HP, IRF6, L1CAM, MLH1, MSH2, MSH6, MUTYH,
NPC2, PAX6, PIK3R1, POLE, POLR1C, POLR1D, PRKG2, RAI1, RASGEF1B, RIPK4, ROR2, SFTPB, SMS, TBX3, TBX5, TCOF1, TGFBR1, TGFBR2, UBB, WNT5A, WT1

Gene list: Manouvrier syndrome
